Set: abnormality of the female genitalia
Species: Homo sapiens
Database: Harmonizome dataset GWASdb SNP-Phenotype Associations
Description: Abnormality of the female genital system. (Human Phenotype Ontology, HP_0010460)
Link: http://jjwanglab.org/gwasdb/gwasdb2/gwasdb2/go_trait/HP:0010460
Set type: phenotype
Association: gene-phenotype associations by manual GWAS curation
Measurement: genetic association by data aggregation from genome-wide association and other genetic association studies

Genes (408):
MCM8, TMEM150B, UIMC1, TIPARP, BRSK1, THADA, YAP1, HELQ, ERBB3, HMGA2, ZFAT, LHCGR, PRIM1, SYCP2L, HNF1B, DENND1A, CDK2, RHBDL2, PRRC2A, LIN28B, ZNF483, ASH2L, TLK1, BABAM1, AOPEP,
HAGLR, RXRG, SKOR2, POLG, BRIP1, FSHR, FNDC4, INTS2, TNRC6B, BET1L, BNC2, PRKN, CDKN2B-AS1, VCAN, FHIT, NSF, LRP1B, SLC14A2, TDRD3, CCDC85A, DSCAML1, PLEKHM1, SKAP1, CHMP4C, EXO1,
NLRP11, SNTG1, WNT4, NEDD4L, GREB1, CRTC1, COL18A1, MED13, GAB2, INSR, BEGAIN, TRIM66, DOCK1, MLLT10, RBM6, NCKAP5, METAP1D, KLHDC8B, FTO, CDH4, NUSAP1, KDM3B, SASH1, LOXHD1, PHF21A,
KIAA1217, KPNA3, AKT3, ANKLE1, EEFSEC, FGD6, GRIK1, BANP, OLFM2, FGD5, PNP, ECE2, ADGRA2, DCT, CYP19A1, VEZT, SPOCK1, SLC44A4, CLINT1, CDH13, TLE4, ADAMTS19, PTPRD, SLX4, ACKR1,
RORA, GRIN2B, IL33, TACR3, PDE1C, NPR3, PDE11A, SGCD, ROBO1, ATRNL1, NRG1, CEP112, OR9Q1, TRAF3IP2-AS1, B3GALNT1, FLJ32955, KIRREL3, IQCH, LOC643623, CFTR, PIEZO2, ZNF607, CALD1, SHISA9, ADGRL2,
UNC13C, DYNC1H1, HTR4, AGAP1, FHOD3, MKKS, SGIP1, ZFHX4, ANTXR1, RNF44, USP10, APBA2, KAT2B, NKX2-1, KSR2, ADAM12, CACNA2D3, LINC00189, SYNE1, DCC, LINGO2, ABCC1, ESR1, FLJ40288, BANK1,
FARP1, CACNA1C, MYO16, DAPP1, DLGAP2, OGFRL1, FRMD8, CPED1, TTC23, PRDM5, PCSK6, CCDC33, IQSEC3, FN1, ITPR2, MAN1B1, PRIM2, SHROOM3, LOC146513, ZMYND15, DNMBP, TM7SF3, TTYH1, KBTBD12, LOC100507195,
SHISAL2A, BTNL2, DYNC2H1, ALKBH6, BCAP29, PGR, CLIP3, SRGAP1, DNM3, SCARB1, ANGPT1, DAZAP1, PTPRO, PAQR5, GPA33, SPOCK3, ADARB2, AIFM2, SP100, MCC, SNTA1, GPC6, LRRC41, GTSF1, RNF168,
RNLS, CNBD1, FAM13A, DPH6, MRPL23, FOXP1, PRLR, ARHGEF10, PPA2, ALG8, PLXDC2, ILRUN, RPE65, KCNN3, FXYD3, CDH12, IRAG1, FGG, DCP2, DLG2, SELENOW, PGLYRP3, SCARA5, GNAI1, NUDT3,
PITPNM3, FGFR2, DOCK5, CDH23, TFAP2D, LRP1, DGKI, TMEM222, NRG3, CEP128, PADI2, COL4A2, DAB1, ZBTB20, PKHD1, GABRB1, MDGA2, AADACL3, GADL1, MTMR3, ARID1A, INSC, NEK11, MARCHF1, NDFIP2,
MTHFR, MCTP1, SLIT3, MROH2A, RAI1, LOC100287010, MTUS1, ADGRB3, PUM2, ONECUT2, MAGI1, PERP, PXMP4, IL17RC, NDFIP1, XRN1, ONECUT3, BBS12, GSTO1, NRP1, ROBO2, NFASC, RIIAD1, IFNLR1, ZNF831,
CSMD1, WNT3A, SRGAP3, FNDC3B, SMAD3, IFT81, EPHA4, PAK5, TMPRSS4, NDUFA11, VCL, RMDN2, ZRANB2-DT, SH2D7, CETN4P, APBA1, NPAP1, GNAO1, KCNH1, CADM2, ATP2A2, SACS, WRN, HEG1, NUP98,
SLC9A9, ARHGAP22, PCSK2, MAPK14, WDR26, ST3GAL4, NIN, AQP9, ARHGEF17, BAHCC1, HUNK, NTRK2, SPPL2A, SNX27, PRIMPOL, PRKG1, SPAG17, VWDE, PVT1, PTCRA, CDC42SE1, CDYL2, PDGFD, CSMD2, CACHD1,
PALLD, CTIF, GRID2, PARD3B, DAG1, ATP8A2, MR1, KCTD16, IGF2R, FRYL, NELL2, ADAMTS12, NKAIN2, SLC44A3, PAX8, FOXN3, CACNG3, CDHR3, IFNAR2, FBLIM1, PRPF31, BTBD9, RUBCNL, ATP8B4, SERPINB9,
TUBA8, DOCK2, NLGN1, MAP3K6, ZDHHC14, RAD9B, FAM216A, GLI3, SEMA6D, CYYR1, FYN, DROSHA, OR51B5, TPRG1, ESPNL, CTNND2, TTC12, HEATR1, RIC1, INTS9, SLC35F3, CAMK2A, LINC01630, GAS2, WWOX,
SERPINI1, CYP2B6, PANX1, MYOM2, BDNF-AS, CACNG2, ARK2C, DNHD1, PTPRT, KCNMB4, ZNF423, PEX1, ALDH1B1, MGC27382, TLR10, EGF, MST1, ASCC2, THSD4, PKD1L1, TNFRSF10B, FRMD4A, GPR158, DISC1, UAP1,
MYO5C, C5orf22, KCNG2, SCFD2, TBX15, TMEM164, GLRA3, MAPK4
